XK469
Homo sapiens, Probes & Drugs

Targets (9):
- GMNN (geminin DNA replication inhibitor): biochemical pActivity 5.2
- PMP22 (peripheral myelin protein 22): biochemical pActivity 4.47
- APEX1 (apurinic/apyrimidinic endodeoxyribonuclease 1): biochemical pActivity 4.8
- MAPT (microtubule associated protein tau): biochemical pActivity 6.45
- ALDH1A1 (aldehyde dehydrogenase 1 family member A1): biochemical pActivity 4.4
- LMNA (lamin A/C): biochemical pActivity 6.25
- HPGD (15-hydroxyprostaglandin dehydrogenase): biochemical pActivity 4.75
- NPSR1 (neuropeptide S receptor 1): biochemical pActivity 5.8
- FTL (ferritin light chain): biochemical pActivity 4.55
